# heme export from vacuole to cytoplasm

Organism: Rattus norvegicus
Source: Gene Ontology annotations
Aspect: biological process
Evidence codes: ISO sequence orthology

The directed movement of heme from inside the vacuole across the vacuolar membrane and into the cytosol.

Genes annotated directly (1):
- Slc48a1 (solute carrier family 48 member 1): involved in, ISO

Identifier: GO:0140357
Parent terms: is a vacuolar transmembrane transport; is a heme transmembrane transport
